PMC2860895__F1
Homo sapiens, Harmonizome dataset PFOCR Pathway Figure Associations 2023

TOM1L2 and genes associated with Alzheimer's disease in the human interactome (Pathway Figure Optical Character Recognition, )

Study: PMC2860895
Link: https://pfocr.wikipathways.org/figures/PMC2860895__F1.html
Set type: pathway

Genes (34):
APOE APP ARVCF CAMK2B CNNM2 CROT CTSF DRAP1 EHD2 EHD3 FBXL2 KCNH3 KIFC3 KLB LBP MARCHF8 NEDD4L PRDX5 PSEN1 PSEN2 QKI RAB11B RAB6A RAB6B REPS1
SLC13A3 SLC13A5 SLC30A3 SLC30A8 SLIT2 STX12 STXBP1 TOM1L2 WBP2
